Disease: Brugada syndrome 8
Species: Homo sapiens
Database: GenCC gene-disease validity submissions
Identifier: MONDO:0013148

Genes (1):
- HCN4 (hyperpolarization activated cyclic nucleotide gated potassium channel 4): moderate (autosomal dominant, Ambry Genetics); limited (autosomal dominant, Genomics England PanelApp); limited (autosomal dominant, Labcorp Genetics (formerly Invitae)) PMID:19165230 PMID:22840528
